negative regulation of fatty acid beta-oxidation
Bos taurus, Gene Ontology annotations

Any process that stops, prevents, or reduces the frequency, rate or extent of fatty acid beta-oxidation.

Identifier: GO:0031999
Synonyms: down regulation of fatty acid beta-oxidation; down-regulation of fatty acid beta-oxidation; downregulation of fatty acid beta-oxidation
Parent terms: is a regulation of fatty acid beta-oxidation; is a negative regulation of fatty acid oxidation; is a negative regulation of lipid catabolic process
Regulates: negatively regulates fatty acid beta-oxidation
Aspect: biological process
Evidence codes: IEA electronic annotation; ISS sequence or structural similarity

Genes annotated directly (3):
- AKT1 (AKT serine/threonine kinase 1): involved in, IEA
- PLIN5 (perilipin 5): involved in, ISS; IEA
- ETFBKMT (electron transfer flavoprotein subunit beta lysine methyltransferase): involved in, IEA
